Organism: Rattus norvegicus
Source: miEAA, miRWalk Pathways mature

microRNAs (2):
- rno-miR-1-3p
- rno-miR-133a-3p

microRNA set: WP487 Apoptosis Modulation by HSP70
